GO0045329 carnitine biosynthetic process
Homo sapiens, miEAA, miRWalk GO mature

microRNAs (14):
hsa-miR-100-5p, hsa-miR-124-3p, hsa-miR-125b-5p, hsa-miR-128-3p, hsa-miR-155-5p, hsa-miR-192-5p, hsa-miR-193b-3p, hsa-miR-215-5p, hsa-miR-26b-5p, hsa-miR-27a-3p, hsa-miR-34a-5p, hsa-miR-497-5p, hsa-miR-92a-3p, hsa-miR-98-5p
